Gene list: PMC5058651-oncotarget-07-29901-s004.xlsx-SLC Fam down-Unnamed 0
Species: Homo sapiens
Database: Enrichr library Rummagene signatures
Study: PMC5058651
Set type: gene sets mined from supplementary tables of open-access papers
Resource: https://rummagene.com/

Labelled down (92):
SLC36A2 SLC5A2 SLC8A1 SLC51A SLC2A12 SLC22A17 SLC12A3 SLC25A30 SLC17A3 SLC4A4 SLC38A11 SLC43A2 SLC25A27 SLC6A19 SLC37A4 SLC22A5 SLC5A11 SLC44A3 SLC35B4 SLC5A10 SLC28A2 SLC26A6 SLC22A12 SLC7A7 SLC7A13
SLC30A2 SLC25A34 SLC51B SLC22A13 SLC16A12 SLC23A3 SLC7A9 SLC22A2 SLC25A25 SLC10A2 SLC3A1 SLC25A23 SLC47A2 SLCO2A1 SLC22A8 SLC9A3 SLC22A4 SLCO4C1 SLC17A1 SLC44A2 SLC12A6 SLC25A42 NHERF1 SLC38A4 SLC2A2
SLC5A9 SLC17A4 SLC9A4 SLC13A2 SLC13A1 SLC9A2 SLC5A8 SLC5A12 SLC39A5 SLC26A1 SLC2A13 SLC25A10 SLC4A9 SLC16A4 SLC7A8 SLC15A1 SLC6A13 SLC4A1 SLC13A3 SLC22A6 SLC25A11 SLC12A1 SLC6A18 SLC25A48 SLC22A7
SLC44A4 SLC16A9 SLC39A4 SLC6A8 SLC34A3 SLC25A4 SLC26A4 SLC34A1 SLC6A12 SLC47A1 SLC15A2 SLC1A1 SLC5A1 SLC28A1 SLC27A2 SLC2A9 SLC26A7
